Febrile Convulsions
Homo sapiens, DisGeNET, all sources

UMLS: C0009952
Class: Disease or Syndrome

Score 0.3 or more (11):
SCN1A, GABRG2, SCN2A, SCN1B, STX1B, ANO3, IMPA2, SLC12A5, HCN1, IL1B, PIGH

Score 0.1 to 0.3 (75):
- HCN2 (hyperpolarization activated cyclic nucleotide gated potassium and sodium channel 2)
- AVP (arginine vasopressin)
- NPY (neuropeptide Y)
- ACTB (actin beta)
- GOT1 (glutamic-oxaloacetic transaminase 1)
- GOT2 (glutamic-oxaloacetic transaminase 2)
- CASP12 (caspase 12 (gene/pseudogene))
- ADGRV1 (adhesion G protein-coupled receptor V1)
- SCN9A (sodium voltage-gated channel alpha subunit 9)
- CPA6 (carboxypeptidase A6)
- GABRB3 (gamma-aminobutyric acid type A receptor subunit beta3)
- GABRD (gamma-aminobutyric acid type A receptor subunit delta)
- CHD2 (chromodomain helicase DNA binding protein 2)
- DYRK1A (dual specificity tyrosine phosphorylation regulated kinase 1A)
- GABRA1 (gamma-aminobutyric acid type A receptor subunit alpha1)
- GRIN2A (glutamate ionotropic receptor NMDA type subunit 2A)
- CD46 (CD46 molecule)
- IFI44L (interferon induced protein 44 like)
- PCDH19 (protocadherin 19)
- ACADM (acyl-CoA dehydrogenase medium chain)
- APP (amyloid beta precursor protein)
- ATP1A3 (ATPase Na+/K+ transporting subunit alpha 3)
- AUH (AU RNA binding methylglutaconyl-CoA hydratase)
- CACNA1A (calcium voltage-gated channel subunit alpha1 A)
- CACNB4 (calcium voltage-gated channel auxiliary subunit beta 4)
- CHAT (choline O-acetyltransferase)
- CLCN2 (chloride voltage-gated channel 2)
- GLS (glutaminase)
- GNAO1 (G protein subunit alpha o1)
- GRIN1 (glutamate ionotropic receptor NMDA type subunit 1)
- IL6 (interleukin 6)
- KCNA1 (potassium voltage-gated channel subfamily A member 1)
- KCNQ3 (potassium voltage-gated channel subfamily Q member 3)
- MT-TK (mitochondrially encoded tRNA lysine)
- NEUROD2 (neuronal differentiation 2)
- RPS6KA3 (ribosomal protein S6 kinase A3)
- SCN8A (sodium voltage-gated channel alpha subunit 8)
- SLC2A1 (solute carrier family 2 member 1)
- SLC6A1 (solute carrier family 6 member 1)
- SLC6A3 (solute carrier family 6 member 3)
- CDKL5 (cyclin dependent kinase like 5)
- STXBP1 (syntaxin binding protein 1)
- TBCD (tubulin folding cofactor D)
- CASK (calcium/calmodulin dependent serine protein kinase)
- JRK (Jrk helix-turn-helix protein)
- CACNA1H (calcium voltage-gated channel subunit alpha1 H)
- PIGQ (phosphatidylinositol glycan anchor biosynthesis class Q)
- CPLX1 (complexin 1)
- ERLIN2 (ER lipid raft associated 2)
- PNKP (polynucleotide kinase 3'-phosphatase)
- CILK1 (ciliogenesis associated kinase 1)
- POGZ (pogo transposable element derived with ZNF domain)
- SRPX2 (sushi repeat containing protein X-linked 2)
- PIGP (phosphatidylinositol glycan anchor biosynthesis class P)
- RSRC1 (arginine and serine rich coiled-coil 1)
- PHIP (PHIP subunit of CUL4-Ring ligase complex)
- SETD5 (SET domain containing 5)
- ASXL2 (ASXL transcriptional regulator 2)
- SLC35C1 (solute carrier family 35 member C1)
- MBD5 (methyl-CpG binding domain protein 5)
- VPS11 (VPS11 core subunit of CORVET and HOPS complexes)
- TBC1D24 (TBC1 domain family member 24)
- MBOAT7 (membrane bound acylglycerophosphatidylinositol O-acyltransferase MBOAT7)
- SLC25A22 (solute carrier family 25 member 22)
- TRIM8 (tripartite motif containing 8)
- GPT2 (glutamic--pyruvic transaminase 2)
- HS6ST2 (heparan sulfate 6-O-sulfotransferase 2)
- EFHC1 (EF-hand domain containing 1)
- SIK1 (salt inducible kinase 1)
- KCTD7 (potassium channel tetramerization domain containing 7)
- ARX (aristaless related homeobox)
- RNU12 (RNA, U12 small nuclear)
- MIR29B2CHG (MIR29B2 and MIR29C host gene)
- SCN1A-AS1 (SCN1A and SCN9A antisense RNA 1)
- ANO3-AS1 (ANO3 antisense RNA 1)

Score below 0.1, mostly text-mined (106):
PRRT2, IL1A, IL10, IL1RN, TNF, APOE, FEB1, HMGB1, IL1R1, IL4, CHRNA4, DPP4, HCN2, FGF13, IFNG, CXCL8, MEF2C, MMP9, TIMP1, ACHE, AKT1, ATP1A2, BAX, BDNF, C3,
CA3, CA7, CA11, CALB2, CLCN6, CNR1, CRH, CSF2, CSNK1G2, DNMT1, DNMT3A, DPT, EMP1, EZH2, PTK2B, FGF2, GABBR1, GABRA5, GCG, GLP1R, GRIN2B, GRM1, HRC, IFNA1, IFNB1,
IL6R, CXCL10, KCNQ2, LAMC2, MECP2, MEFV, MRC1, MT-CO2, NFYC, P2RX1, P2RX3, P2RX4, P2RX5, P2RX7, P2RY1, P2RY2, PAK1, ABCB1, PRKCD, PTGER3, PTGS2, RIT1, SLC8A3, SOX2, SPARC,
TGFB1, TRPC3, TRPV1, VWF, SLC30A3, ARID1A, P2RX6, ZBED1, LGI1, RECQL4, AP3M2, STK38, P2RX2, TBC1D9, MARCHF1, HEMGN, ENOSF1, GKN1, SLC17A7, GAS5, CHPF, EHMT1, PREX2, CAPNS2, NLRP3,
SEZ6, MIR146A, MIR223, ZGLP1, P2RX5-TAX1BP3, MTCO2P12
